CTCF (CCCTC-binding factor)
Homo sapiens, ChEA3 tissue library, pancreas

Content: genes co-expressed with the factor in samples of this tissue

Co-expressed genes (300):
RNF20 ELF1 CILK1 LRCH1 FYN NCOA5 TFCP2 MSN PRKCQ EIF4EBP2 KMT5B DIAPH1 ARMH3 PIP5K1B BICRAL CASC3 STK39 L3MBTL3 CHMP7 FCHO2 ARNT TUT7 STK38 FAM13B EIF4E3
PRUNE1 BCL2 CREB1 NIN IQGAP2 IRF2 PIK3R1 MYCT1 RHBDD1 UBE2Q1 TLR1 CWC22 ETS1 EIF2AK1 ARAP2 BMP2K SHOC2 RAB8B SLAIN1 DAB2 VAPB CYFIP2 NOP14 NFATC3 MEF2C
PLA2G4A S1PR1 ASXL2 CDC16 RP11-438J1.1 SYK KLF3 CYRIA ARHGAP31 VAV3 CD300A SLAIN2 TRIM21 EXOC6B SMARCC1 PRDM1 ARHGEF3 AC013264.1 LYN RIPK1 UTRN DCAF12 CDYL2 ABI1 LPL
IK PHKB PTPRA GIMAP8 PIP4K2A RABGAP1 NCOA4 STAU2 MBD2 CYBB PCMTD1 TLK1 FLI1 BCL6B AC005682.6 WWP1 GOLGA1 FAM117B APBB1IP GIT2 MAP3K1 PALM2AKAP2 UPF2 PPP1R16B ZNF792
DDI2 PKP4 SMAP2 TAOK3 C1orf115 C21orf91 WIPF1 CCR1 RBL2 SOS1 PIK3CG KLF12 GIMAP6 TREML3P TNIK PPP3R1 JAK2 MBNL1 SIN3A INO80 NCOA2 CCL4 CARD6 PGD ARHGDIB
PLEK GIMAP2 IRAG2 TMEM71 SUSD1 MORC3 ARHGAP18 TRIM34 PRKCB BTK FYB1 PPP1R21 LRRK2 ENOX2 THEMIS CYTIP AC009950.1 BTNL10P GPR174 LCP2 BANK1 SNAP23 ZHX2 RPL23AP42 LY86
DNAAF11 ARHGEF6 TTLL11 MPP7 CA2 DNAJC21 FCHSD2 ANO2 XK ZEB2 EIF4G3 P2RY10 CD2 TIPE2 LDB2 PARD3 ACER2 FAM107B NFATC2 CD53 SLC9A9 KLRB1 BTLA BIN2 TRAC
JCAD TRAT1 RP11-798K23.5 TBC1D5 TSPAN33 SCFD2 USP4 ANO6 CD86 ZNF366 ARHGAP25 TXNDC16 ZRSR2 SNN RNF214 SLC35D2 IPCEF1 CST7 GIMAP5 SMARCA5 RAB8A BCL11B ERG PYHIN1 MYL12A
CCR5 TASL H2BC9 GIMAP7 FRMD3 TRGC2 PLEKHG1 SH3BGRL2 SP140 CTR9 GZMH PRKG1 RAB6A PSTPIP2 HECA WDR44 TFEC CX3CR1 AVPR1A FLACC1 MTMR10 STRN MTURN DOCK8 FCRL6
DOK2 REST CDK14 TLE4 STAP1 CD244 NFYA CTTNBP2NL STON1-GTF2A1L SMC1A SKAP1 ETV3 GIMAP4 ERBIN LCP1 XXBAC-BPG181B23.6 ADD3 CD52 AGO4 DNM3 MFAP3L CD48 KAT6A GLCE IKZF1
PCGF5 PZP2P GVINP1 AL078584.1 TLR5 TRAK2 TRPC6 TBC1D13 ELOVL7 SH2D1A SLFN14 H2BC7 TENT5C RIC8B TRGV7 GZMA GAPT SETD3 XPO7 IRF8 MTPN RAB5B GABPA KCTD20 SIGLEC9
CEACAM21 HCLS1 DYNC1I2 CD247 SCYL2 MTMR12 USP32 MPEG1 SRGAP2D ROCK1 MAP4K4 AKAP10 OXSR1 SLC40A1 NCF1B ZFP91-CNTF FCF1P2 RB1 TBX21 EVI2B FASLG STK24 ADPRH AC006116.27 NFE2
